Organism: Drosophila melanogaster
Source: FlyEnrichr library GO Biological Process GeneRIF
Set type: genes linked to the term through PubMed papers that mention both

Genes (9):
- AdamTS-A (ADAM metallopeptidase with thrombospondin type 1 motif A)
- ds (dachsous)
- ey (eyeless)
- fra (frazzled)
- grh (grainy head)
- shg (shotgun)
- vvl (ventral veins lacking)
- wg (wingless)
- wit (wishful thinking)

Gene list: epithelium development (GO:0060429)
